# normal vacuolar transport

Organism: Schizosaccharomyces pombe
Source: PomBase single-locus phenotype annotations

A cellular process phenotype observed in the vegetative growth phase of the life cycle in which vacuolar transport is normal (i.e. indistinguishable from wild type).

Genes whose perturbation gives this phenotype (1):
- dsc1 (ubiquitin-protein ligase E3): dsc1delta (deletion, microscopy) PMID:21504829

Further genes annotated to more specific terms (7):
dsc3, dsc2, vsl1, cpy1, SPOM_SPBC1709.03, dsc4, vps1

Identifier: FYPO:0000601
Synonyms: normal vacuolar transport during vegetative growth
Parent terms: is a normal transport
Child terms with annotated genes: normal protein targeting to vacuole (8)
